Organism: Caenorhabditis elegans
Source: WormEnrichr library Coexpression Predicted GO Biological Process 2018
Set type: genes predicted for the term from their co-expression with genes already linked to it

Genes (81):
ztf-8 meg-3 bath-42 usip-1 pal-1 cyb-1 pcn-1 air-1 cyb-2.1 ran-1 C04B4.2 ima-2 dscc-1 nasp-2 dvc-1 meg-2 wee-1.3 zyg-11 let-49 cpna-3 spn-4 gld-3 meg-4 tbp-1 tsp-12
pigv-1 crn-1 cpb-3 spr-2 fsn-1 rad-51 fem-2 mig-5 srdf-3 T19H12.2 zipt-2.4 hop-1 ssup-72 ced-2 pgm-3 F52B5.2 icp-1 rfc-3 fem-3 sun-1 cdk-1 bath-41 inx-22 marc-3 mcm-10
puf-6 cdc-25.1 gpd-4 snpc-1.2 nyn-2 hxk-1 asfl-1 puf-5 cpsf-4 mei-1 daf-18 act-2 pos-1 ergo-1 lin-54 plk-1 mex-6 sip-1 sut-6 gpd-1 mrg-1 cyb-2.2 mex-5 orc-1 meg-1
ifet-1 mex-1 pie-1 ari-1.4 zif-1 sas-6

Set: protein localization to chromosome (GO:0034502)
